GO term: MOZ/MORF histone acetyltransferase complex
Species: Xenopus tropicalis
Database: Gene Ontology annotations
Description: A histone acetyltransferase complex that has histone H3 acetyltransferase and coactivator activities. Subunits of the human complex include MYST3/MOZ, MYST4/MORF, ING5, EAF6 and one of BRPF1, BRD1/BRPF2 and BRPF3.
Identifier: GO:0070776
Parent terms: is a H3 histone acetyltransferase complex
Aspect: cellular component
Evidence codes: IBA biological aspect of ancestor; IEA electronic annotation; ISS sequence or structural similarity

Genes annotated directly (1):
- meaf6 (MYST/Esa1-associated factor 6): part of, ISS; IEA

Genes annotated directly: part of, IBA (4):
- brd1 (bromodomain containing 1)
- brpf1 (bromodomain and PHD finger containing 1)
- brpf3 (bromodomain and PHD finger containing 3)
- kat6a (K(lysine) acetyltransferase 6A)
